# COGNITIVE DISORDER

Organism: Homo sapiens
Source: Enrichr library Jensen DISEASES Experimental 2025
Set type: genes associated with a disease
Resource: http://diseases.jensenlab.org/

Genes (1134):
EP300, KLC1, ZNF608, DYRK1A, IGSF11, ORAI3, IGSF9B, RERE, CHORDC1, SCAMP1, PTPMT1, ACADS, DCP1A, SHTN1, FARP1, TBC1D21, PDZK1IP1, RELN, OR2H2, H2BC6, GPM6A, NCOA5, KIFC1, ATAD2B, SPINDOC,
UBD, ZNF629, AMIGO3, ATG101, SERPINB10, SFPQ, OR2H1, ASCC3, TCF7L2, NEGR1, SEZ6, BRINP1, STARD9, CFTR, KCNG2, TSPAN31, KLHL29, H2AC11, C6orf89, BCL7C, FCN1, ZNF335, DARS2, ELAVL4, PPARA,
ZCCHC4, IER3, PTPRA, MAP3K11, KIF2A, OR11A1, ERBB4, BEND4, EMILIN3, SHISA4, IL2, TNNC1, SCOC, ELP4, RGL2, OR2J3, NLGN1, THNSL1, TMEM161B, STK24, ZNF322, ST3GAL3, GPR52, IFITM3, STAB1,
PHF2, TRIM8, CHAC2, SUDS3, YLPM1, MGAM, SERPINA6, BORCS8, SPATA3, TCTA, NMB, APOC1, TYR, HLA-G, VAMP3, PANX2, RTN1, KCNJ13, HAUS2, PTDSS2, TMEM242, ZSCAN2, CRB1, XRN2, FBXO21,
LTBP3, COA8, POP5, ARL4C, ZDHHC14, NAA11, IFT81, PTBP2, SAMD8, DHX38, KIRREL3, H4C6, MTCH2, STUM, SENP7, TMPRSS12, ASB2, ZCCHC7, COL7A1, PRKAR2A, RPS6KA5, CLEC18B, MFHAS1, H2BC7, SPPL2C,
USH2A, ZFHX4, CCDC73, SLC25A12, TMEM33, KCNB1, LRRC17, C16orf78, ALOXE3, TERF1, EGR3, PIPOX, HCN3, ROBO1, AMN, HACE1, STIMATE, H2AC17, FREM1, MST1R, H3C8, GAL3ST3, KIF15, PACSIN3, ANAPC4,
CDC42BPB, ZNF804A, KDM3A, ESR2, COQ5, BCL2L14, WDPCP, AMT, NOX4, ITM2C, KCNB2, EFNA4, AGPAT4, SPI1, SIGIRR, WDR73, EFNA1, FILIP1, GRINA, THSD7A, ZNFX1, FADS1, NKAIN2, KIF5A, BCAM,
H1-3, PCED1A, GLT8D1, CDKN2AIP, CDHR4, TRIM40, EXD2, TMEM108, H2AC8, PCNP, KSR2, EFHD1, MUC21, DCDC2, NR4A2, NXPE2, MADD, ZBTB37, TAPBP, MAGI1, TENM4, CLDN24, SGCZ, ZNF536, NR4A1,
AP3B1, SERPINA9, HES7, IFI27L1, ASXL3, GTF2H4, DENND6B, YWHAB, SLC12A5, SAMD5, NDUFS3, PRRG4, SFTA2, SEMA3E, HSPH1, ACVR2A, SFXN2, TRDN, NICN1, H4C4, H2BC10, DPYD, H2BC11, PTPRJ, H2BC5,
CYP17A1, LAMB2, TMEM258, MUSTN1, CRHR1, MAGI2, MAP3K14, CXCR5, PTPRF, EYA2, PCDHA6, UNC45A, UBXN2A, ZNF184, ANO9, EIF3M, KCTD10, HMSD, PARP10, IGSF6, ACVR1B, HSPD1, ITIH4, SCYL1, OR2B3,
KBTBD4, TIGIT, PABPC1L, KIAA1143, UBE4A, BRINP2, ENOX1, ACVRL1, ELF3, ESR1, LXN, OR12D2, HLA-C, SELENOO, NOXA1, PTAR1, DGLUCY, KIZ, OSBP2, SYNGAP1, H2BC14, PDCD5, DDB2, HDDC3, IFITM1,
GALNT13, ATP5MG, LRP4, FAM181A, MTIF2, FADS3, PTPRG, ZNF423, RANGAP1, H1-6, MOV10L1, PROX2, FANCL, ADGRL4, THBS3, OS9, ZBTB5, QARS1, PACS1, FAM120AOS, GRIA1, CYP4A22, KBTBD2, SHISA3, TAL1,
PCDHA12, C17orf58, ORC5, GPX5, ADARB1, APEH, CCAR2, HNF1A, WNT7B, EHHADH, POM121L2, POU6F2, ZPLD1, H4C3, CLUH, ENTPD8, ZNF365, BTN1A1, LPGAT1, MYRF, SPANXN4, CNNM2, TMEM200A, KAT6B, PCDHA11,
BLM, MANBA, H2BC12, TBCA, SLC60A2, C1QTNF7, DDX6, GFM1, TRABD, LHX8, PCLAF, RNF34, TRIP4, CYP27C1, PER1, KDM2B, DENND1A, SF3B2, ADAD1, RFC5, RAPSN, B3GLCT, ZSCAN31, WNT3, DDX24,
PCDH9, ITPKB, PPP6R2, APOC2, PPIB, SDK1, ANK3, ARFGEF2, ATP2A2, HERC1, WSB2, SLC6A15, SUGP1, RFXANK, BNC2, CSE1L, UBA7, VRK2, MMP9, RC3H1, GLB1, MSANTD1, MYH15, ZNF501, DHX16,
ASTN1, ETV6, CRTAP, TMCO5A, HHLA2, NSRP1, LMOD1, B4GALNT1, MYBPC3, PCDHAC1, OSBPL3, PCDHA2, NR2C2AP, GNGT1, MON1B, FBXL13, SMYD2, CNTNAP5, ARFGAP2, CHRM4, FADS2, USP3, CTNNA3, C6orf118, SLC45A1,
C1orf53, GPX6, BANK1, SHOX2, APOC4, MARS2, EIF4E3, CD40, PMFBP1, SAMD3, CTDP1, CELF1, TRIM31, H4C7, CACNB2, IP6K2, CIRSR, HLA-B, WNK2, TLR4, BEND5, EYS, MUC22, NELFB, KIAA0825,
GABRA1, H3C7, GPR155, SLC66A2, CNTLN, SLC39A13, MTX1, OPCML, TRAF3, CCDC175, CAMKV, LUZP2, SLC26A5, ITIH3, HS6ST3, FAM120A, ZNF165, AREL1, NAALAD2, CHMP6, SLC44A5, SPPL3, PCDH15, BTN2A1, OR12D3,
NT5C2, STK4, SENP6, RETNLB, NPIPB15, BSN, H4C9, NRDC, PAX5, CCDC71, PGGHG, C3orf70, CYP7B1, PTCH1, MEGF11, KIAA1328, MOG, SHANK2, ZSCAN26, ZNF311, H2AC12, NT5DC2, MUC1, SYNE2, SBSPON,
CNTN5, PLXNB2, NKAPL, SEMA6D, TTBK2, PKLR, IPO9, SYNE1, KIF26A, RAB27B, LHX9, UPK2, OLFM1, ZNF502, PDLIM2, ASTN2, TRIM10, H2AC7, NCKIPSD, TANK, APOE, GPR75, MRM2, EXOC4, MYO1H,
H3C6, FAM228A, REV1, H2BC9, PRC1, PFN4, CLPTM1, TOMM40, EFNA3, ZBTB34, THRB, NRM, TMEM67, MAPK11, SPACA3, COQ10B, SPCS1, DET1, VAX1, KDM4A, GPR27, HLA-F, CFAP61, ACTN1, CD276,
ING2, MLEC, ROBO2, ZHX3, FBXL5, LRRC7, MLF1, SERPINC1, H3C11, OR14J1, AFF3, NPTN, ARHGAP15, VPS26C, H2AC13, NOL4, NR2F2, RPP21, TMEM89, TMPRSS5, KMT2A, ZBTB11, ANKRD33, GABBR1, OTX2,
RAP1GAP2, CTF1, SERPINB8, BABAM2, ZMYND8, SUFU, LIN28B, FAM167A, H4C13, ENKUR, CDH18, H4C12, DIRAS3, VPS16, SLC50A1, TTC12, RABGAP1L, MAS1L, CD3G, RFT1, FBXL22, BTN3A1, PSMD14, ELFN1, CELF4,
H3C4, WDR46, CRYBA1, GRK4, LHFPL2, OR2J1, BOLL, MYO18A, PAIP2B, HFE, PPP3CA, PFAS, SOX5, NTRK2, DCC, ARHGEF25, ANO10, NRG1, HAT1, MAN2A2, ZMYM4, CDH6, SORCS3, RNF10, DCLK3,
LPIN3, IFITM5, NRARP, PSME4, RASGRP1, PCDHA8, ZSCAN12, SFMBT1, BORCS6, MDC1, ZNRD2, GRM7, RCCD1, ZKSCAN3, RCOR2, CADM1, PCDH8, TRAT1, TRIM26, H2AC15, UBE3B, TRIM15, CRNKL1, C20orf141, MON1A,
TMEM106B, CDH9, BIN3, ASXL1, SCAMP3, SF3B1, STAG1, RBM6, SETBP1, AGBL2, SUSD5, ZSCAN9, TSLIG3B, DAG1, TOR4A, PLEC, CAAP1, NOS1, SV2C, KTN1, PAX6, WNT9B, CLP1, ADCY2, PCDHA3,
H2BC8, SPRY2, C1QTNF4, CABP1, PRSS16, GRM5, CCDC122, RAB3IL1, TOX, FHIT, STH, TRMT10C, MAD1L1, SLC18A2, CTTNBP2, HLA-DQA1, AURKB, DZIP3, VWC2L, MEF2C, TRMT61A, H2AC6, HAPLN4, LRATD1, CADPS2,
CEP131, SLC28A3, ERCC4, NLRP6, TOMM34, PSMC3, CAB39, MGAM2, H1-4, CST6, PPP1R11, CC2D2A, C12orf43, ZBTB9, IP6K1, SNCA, LRFN5, KLHDC8B, PVALEF, PPIL1, DAGLA, H2BC13, RFTN2, BORCS7, MRPL33,
HLA-A, CKB, PRKCD, B4GALNT4, HDAC10, LRRC57, CHD6, MOB4, PPP2R3A, POU5F2, CHMP3, CYC1, MUCL3, TRIM39, PFDN6, SLC26A6, SGCD, ETV1, PAQR3, SEC11A, ADGRG6, NFKB1, SLC6A4, TIMM17A, KLC2,
CD3E, LRRTM4, CADM2, BTN3A3, H2AC14, LHX2, CCSER1, CSRNP2, PCDHA7, NEK7, UNC119B, DENND1B, MTHFD1, PTPRT, MST1, H3C12, SGIP1, LRRC9, ZDHHC5, TMPPE, CACNA1E, BCL9L, ITSN2, ANAPC5, LINGO1,
BTBD18, DCPH1, DAXX, BBX, DMRTA1, PCDHA13, NCK1, RNF103, NFIB, TCF20, DMD, ADAM15, OTOA, NOL4L, PNPLA7, RSRC1, ZKSCAN4, CCDC197, PI16, UQCRC1, ZNF35, CALCR, MAPT, KRTCAP2, H2BC4,
PCNX3, TRANK1, MAU2, FCN2, SLC35G2, GALNT16, INSYN1, CDK4, PHF1, QRICH1, PEBP4, RBFOX1, CCDC88A, SERPING1, TRAIP, RRP7A, CHADL, CACNA1C, PRKN, TP53I3, PGBD5, BTN3A2, ASPG, IL21, CDH22,
SERPINA1, PERP, L3MBTL2, H3C10, NCOA2, ELAVL2, STIL, ASB3, TCF4, DPY19L3, RBKS, H1-5, PPP1R18, PPP4R4, KCNS1, SGPP2, AGMO, CTNND1, TMEM107, CELSR3, CDAN1, SELENOH, CCDC170, NEK4, OASL,
ANKK1, PRSS55, PRTFDC1, TUSC1, PCDHA9, MARK2, TAOK3, ZNF507, FURIN, TMX2, COP1, H4C11, SASH1, RBM12B, FCF1, TRIM46, GRHPR, DCAF4L1, PDE4B, AMBRA1, MORC2, HLA-DRB5, LZTS1, RELB, LRRTM3,
PROK2, DCDC1, ERLEC1, FAM180B, DNAH11, B3GALT4, GMPPB, OPLAH, RUSC1, FBXL19, RNF40, OR2B6, ASH1L, MAPK12, NSMCE3, ZNF660, EMCN, TM6SF2, MDK, TRIM48, SPATA16, CLDN23, MDGA1, RALGPS1, BLMH,
BTN2A2, NSUN6, ZBTB43, KCNJ6, PCDHA1, CSNK1G1, ZKSCAN8, AGAP2, DGKZ, QSER1, METTL15, RNPEP, STAU1, TENM2, SOX6, DDR1, FTHL17, RNF123, C3orf62, GK2, TUBGCP6, FBXL17, OR10C1, LSM8, PREX1,
VGLL4, NR1H3, DAZL, MAML3, CD3D, FANCC, TRIM27, IQGAP2, PER3, EIF1AD, VARS2, TMEM239, ARHGAP27, NRXN1, SNORC, FLOT1, EXD3, NAV1, SERPINA10, RXFP2, DYNC1I2, MED19, FES, SHARPIN, OTX1,
CTC1, OSBPL9, RBX1, LETMD1, TXNL4B, GPAA1, SCRN3, CATSPER1, SPCS3, ZFP57, BANF1, PIEZO2, XPNPEP3, CLK2, TMEM51, FEZF1, FEN1, NR2F1, SERPINA11, MEF2B, RNF39, LRGUK, GNG12, SF3B6, MARCHF9,
H2AC16, PRR16, YPEL4, RAB3B, SLC39A8, ZNF197, DRD2, ZDHHC21, IFITM2, KANSL1, CDH8, SHISA9, RGS12, PTPN14, PIP4K2C, ITIH1, HIVEP2, NAT1, VPS41, NCAN, FAM228B, PLCL1, BLK, LOXL1, AGBL4,
NFAM1, EBF4, LTBP2, NGEF, NUFIP2, DDX27, OTUB2, TRAF3IP2, METTL9, CPNE5, BAG5, H4C5, RHOA, PACRG, DYSF, ZBTB20, FDPS, TMIGD1, INKA1, ZSCAN16, GPR55, NISCH, SLC30A9, TUBB, EXOSC4,
CUTA, H4C8, GPC6, CCDC68, PKP3, OR2J2, NKX3-1, FAM89B, NSF, VAMP2, ZNF638, IZUMO3, ALOX12B, ADARB2, FBXL4, EFNA5, CXXC4, SETD1A, CPXM1, BAIAP2, OR5V1, SPATC1, BPTF, NAA40, NRSN1,
PCLO, FNBP4, ESRRG, CENPL, GRIK2, DPM3, ATP6V1G3, PTGIS, GLG1, SP9, PLEKHM1, ZSCAN23, ZKSCAN7, ARPP21, ASAH1, LMTK1, ANAPC7, PBRM1, ASIC2, PLCL2, UBE2D3, SP4, PRSS51, HSPE1, LSAMP,
SLC39A12, INSL5, LRMDA, TRIM32, NCAM1, FAM185A, GIGYF2, SNRK, HLA-DRB1, MMRN1, C12orf42, USP4, ZNF391, PHF12, APBA1, ATG7, ASCL1, MSRA, HMGN4, NECTIN2, NUP160, DCAF5, H2BC15, CNOT4, ARL3,
C6orf136, C8orf58, CER1, LRRC37A2, SLC25A37, MARK3, H2BC17, WBP1L, NFKBIZ, BIN1, GRIK3, HTT, STMND1, USP19, KCNK7, HIGD1C, SIPA1, RELA, OLFM4, PAFAH1B1, GPRIN3, EHBP1L1, SLC11A2, GSDME, DTX3,
PCDHA5, PCDHA10, KCNK18, GPATCH2, PCDHA4, FOXP2, KAZN, SIM1, AS3MT, REV3L, CAMTA1, OR2B2, BHLHE22, EPHB1, MRPS11, KCNQ5, TDRD9, VWDE, MRPL46, NBAS, MEOX2, NSMF, CREB3L1, L3MBTL3, SNAP23,
TKT, OR2W1, CDH13, PGBD1, ZBTB22, KLF7, GALNT2, ABT1, ATAT1
